# establishment of planar polarity of follicular epithelium (GO:0042247)

Organism: Mus musculus
Source: miEAA, GO Annotations indirect mature

microRNAs (1):
mmu-miR-149-5p
